Set: Peripheral pulmonary artery stenosis
Species: Homo sapiens
Database: Enrichr library DisGeNET
Set type: genes associated with a disease
Resource: https://www.disgenet.org

Genes (17):
BAZ1B, CCNQ, CLIP2, DLX3, ELN, FGFR1, GTF2I, GTF2IRD1, JAG1, LIMK1, MGP, MLXIPL, NOTCH2, PIGL, PPP1CB, RFC2, TBL2
